# N-acetylglucosamine-6-phosphate deacetylase activity

Organism: Drosophila melanogaster
Source: Gene Ontology annotations
Aspect: molecular function
Evidence codes: IBA biological aspect of ancestor; IEA electronic annotation; ISS sequence or structural similarity

Catalysis of the reaction: H2O + N-acetyl-D-glucosamine 6-phosphate = acetate + D-glucosamine 6-phosphate.

Genes annotated directly (1):
- CG17065 (uncharacterized protein): enables, IEA; ISS; IBA

Identifier: GO:0008448
Parent terms: is a hydrolase activity, acting on carbon-nitrogen (but not peptide) bonds, in linear amides; is a deacetylase activity
